MPZL1 (Homo sapiens): relations recorded in MSigDB transcription factor motif sets

MPZL1 has its expression controlled by FOXO4; HNF1A; LEF1; MAZ; TFDP1; ZBTB14.